GO term: regulation of lipid catabolic process
Species: Mus musculus
Database: Gene Ontology annotations
Description: Any process that modulates the frequency, rate, or extent of the chemical reactions and pathways resulting in the breakdown of lipids.
Identifier: GO:0050994
Synonyms: regulation of lipid breakdown; regulation of lipid catabolism; regulation of lipid degradation
Parent terms: is a regulation of catabolic process; is a regulation of lipid metabolic process
Regulates: regulates lipid catabolic process
Child terms with annotated genes: regulation of triglyceride catabolic process (19); regulation of fatty acid beta-oxidation (23); negative regulation of lipid catabolic process (34); positive regulation of lipid catabolic process (38); regulation of phospholipid catabolic process (9); regulation of prostaglandin catabolic process (1); regulation of glucosylceramide catabolic process (1)
Aspect: biological process
Evidence codes: IBA biological aspect of ancestor; IEA electronic annotation; IMP mutant phenotype; ISO sequence orthology

Genes annotated directly (5):
- Cartpt (CART prepropeptide): involved in, ISO; IEA
- Ldlr (low density lipoprotein receptor): involved in, IEA
- Rarres2 (retinoic acid receptor responder (tazarotene induced) 2): involved in, IMP PMID:17635925; IEA; IBA
- Sirt6 (sirtuin 6): involved in, IMP PMID:31442424
- Thra (thyroid hormone receptor alpha): acts upstream of or within, IMP PMID:12869545

Further genes annotated to more specific terms (75):
- Abcb11 (ATP-binding cassette, sub-family B member 11)
- Abcd1 (ATP-binding cassette, sub-family D member 1)
- Abcd2 (ATP-binding cassette, sub-family D member 2)
- Abhd5 (abhydrolase domain containing 5)
- Acacb (acetyl-Coenzyme A carboxylase beta)
- Acsl5 (acyl-CoA synthetase long-chain family member 5)
- Adipoq (adiponectin, C1Q and collagen domain containing)
- Adipor1 (adiponectin receptor 1)
- Adora1 (adenosine A1 receptor)
- Adra2a (adrenergic receptor, alpha 2a)
- Adrb3 (adrenergic receptor, beta 3)
- Akt1 (Akt serine/threonine kinase 1)
- Akt2 (Akt serine/threonine kinase 2)
- Alk (anaplastic lymphoma kinase)
- Angptl3 (angiopoietin-like 3)
- Apoa2 (apolipoprotein A-II)
- Apoa4 (apolipoprotein A-IV)
- Apoa5 (apolipoprotein A-V)
- Apoc1 (apolipoprotein C-I)
- Apoc2 (apolipoprotein C2)
- Apoc3 (apolipoprotein C-III)
- Apoh (apolipoprotein H)
- Bscl2 (BSCL2 lipid droplet biogenesis associated, seipin)
- Cidea (cell death-inducing DNA fragmentation factor, alpha subunit-like effector A)
- Cidec (cell death-inducing DFFA-like effector c)
- Clstn3 (calsyntenin 3)
- Cnr1 (cannabinoid receptor 1)
- Cpt1a (carnitine palmitoyltransferase 1a, liver)
- Crtc3 (CREB regulated transcription coactivator 3)
- Daglb (diacylglycerol lipase, beta)
- Endou (endonuclease, polyU-specific)
- Enpp7 (ectonucleotide pyrophosphatase/phosphodiesterase 7)
- Etfbkmt (electron transfer flavoprotein beta subunit lysine methyltransferase)
- Fabp1 (fatty acid binding protein 1, liver)
- Fgf21 (fibroblast growth factor 21)
- Fmc1 (formation of mitochondrial complex V assembly factor 1)
- Gimap3 (GTPase, IMAP family member 3)
- Gimap5 (GTPase, IMAP family member 5)
- Gpld1 (glycosylphosphatidylinositol specific phospholipase D1)
- Hcar1 (hydrocarboxylic acid receptor 1)
- Hcar2 (hydroxycarboxylic acid receptor 2)
- Hpgd (hydroxyprostaglandin dehydrogenase 15 (NAD))
- Idh1 (isocitrate dehydrogenase 1 (NADP+), soluble)
- Il1b (interleukin 1 beta)
- Ins1 (insulin I)
- Ins2 (insulin II)
- Irs1 (insulin receptor substrate 1)
- Irs2 (insulin receptor substrate 2)
- Lonp2 (lon peptidase 2, peroxisomal)
- Mfsd2a (MFSD2 lysolipid transporter A, lysophospholipid)
- Mlycd (malonyl-CoA decarboxylase)
- Mtln (mitoregulin)
- Mtor (mechanistic target of rapamycin kinase)
- Obp2a (odorant binding protein 2A)
- Pak4 (p21 (RAC1) activated kinase 4)
- Pde3b (phosphodiesterase 3B, cGMP-inhibited)
- Pik3cg (phosphatidylinositol-4,5-bisphosphate 3-kinase catalytic subunit gamma)
- Pla2g5 (phospholipase A2, group V)
- Pla2g6 (phospholipase A2, group VI)
- Plin1 (perilipin 1)
- Plin3 (perilipin 3)
- Plin5 (perilipin 5)
- Pnpla2 (patatin-like phospholipase domain containing 2)
- Ppp1ca (protein phosphatase 1 catalytic subunit alpha)
- Prkaa1 (protein kinase, AMP-activated, alpha 1 catalytic subunit)
- Prkaca (protein kinase, cAMP dependent, catalytic, alpha)
- Prkcd (protein kinase C, delta)
- Prkce (protein kinase C, epsilon)
- Scarb1 (scavenger receptor class B, member 1)
- Sct (secretin)
- Sctr (secretin receptor)
- Sorl1 (sortilin-related receptor, LDLR class A repeats-containing)
- Tnf (tumor necrosis factor)
- Twist1 (twist basic helix-loop-helix transcription factor 1)
- Tysnd1 (trypsin domain containing 1)
